Organism: Mus musculus
Source: Gene Ontology annotations
Aspect: biological process
Evidence codes: IEA electronic annotation; IMP mutant phenotype; ISO sequence orthology

Genes annotated directly (3):
- Tifab (TRAF-interacting protein with forkhead-associated domain, family member B): involved in, IEA; ISO
- Neurog1 (neurogenin 1): involved in, IEA; ISO
- Actn3 (actinin alpha 3): involved in, IMP (occurs in fast muscle tissue) PMID:18178581

Further genes annotated to more specific terms (4):
Cartpt, Grk2, Pde4b, Pde4d

GO term: negative regulation of relaxation of muscle
Any process that stops, prevents or reduces the frequency, rate or extent of relaxation of muscle.
Identifier: GO:1901078
Synonyms: down regulation of relaxation of muscle; down-regulation of relaxation of muscle; downregulation of relaxation of muscle
Parent terms: is a negative regulation of multicellular organismal process; is a regulation of relaxation of muscle
Regulates: negatively regulates relaxation of muscle
Child terms with annotated genes: negative regulation of relaxation of smooth muscle (2); negative regulation of relaxation of cardiac muscle (2)
